Organism: Canis lupus familiaris
Source: Gene Ontology annotations
Aspect: cellular component
Evidence codes: IEA electronic annotation

Genes annotated directly (2):
- RAB3IP (RAB3A interacting protein): located in, IEA
- RAB3IL1 (RAB3A interacting protein like 1): located in, IEA

GO term: Golgi to plasma membrane transport vesicle
A transport vesicle that mediates transport from the Golgi to the plasma membrane, and fuses with the plasma membrane to release various cargo molecules, such as proteins or hormones, by exocytosis.
Identifier: GO:0070319
Synonyms: Golgi to plasma membrane constitutive secretory pathway transport vesicle; Golgi-plasma membrane transport vesicle
Parent terms: is a exocytic vesicle
